GO term: RPAP3/R2TP/prefoldin-like complex
Species: Macaca mulatta
Database: Gene Ontology annotations
Description: A protein complex first characterized in human and comprised of a R2TP module (R2TP complex), a prefoldin-like module (containing both prefoldin-like proteins and canonical prefoldins), WD40 repeat protein Monad/WDR92 and DNA-dependent RNA polymerase subunit RPB5. This complex might have chaperone activity.
Identifier: GO:1990062
Parent terms: is a protein-containing complex
Aspect: cellular component
Evidence codes: IEA electronic annotation

Genes annotated directly: part of, IEA (12):
- PDRG1 (p53 and DNA damage regulated 1)
- ASDURF (ASNSD1 upstream open reading frame)
- RPAP3 (RNA polymerase II associated protein 3)
- POLR2E (RNA polymerase II, I and III subunit E)
- PIH1D1 (PIH1 domain containing 1)
- RUVBL1 (RuvB like AAA ATPase 1)
- PFDN2 (prefoldin subunit 2)
- URI1 (URI1 prefoldin like chaperone)
- PFDN6 (prefoldin subunit 6)
- UXT (ubiquitously expressed prefoldin like chaperone)
- RUVBL2 (RuvB like AAA ATPase 2)
- DNAAF10 (dynein axonemal assembly factor 10)
